single guanine insertion binding
Sus scrofa, Gene Ontology annotations

Binding to a double-stranded DNA region containing a single guanine insertion or a deletion that results in an unpaired guanine.

Identifier: GO:0032142
Parent terms: is a single base insertion or deletion binding
Aspect: molecular function
Evidence codes: IEA electronic annotation

Genes annotated directly (3):
- MSH2 (mutS homolog 2): contributes to, IEA
- MSH3 (mutS homolog 3): contributes to, IEA
- MSH6 (mutS homolog 6): contributes to, IEA
